Disease: atelosteogenesis
Species: Homo sapiens
Database: Alliance of Genome Resources disease annotations
Description: An osteochondrodysplasia that is characterized by specific patterns of aplasia/hypoplasia of humeri, femora, spine in newborns.
Identifier: DOID:0050648
Parent terms: is a spinal disease; is a osteochondrodysplasia
Evidence codes: IAGP association of genotype and phenotype

Associated genes (2):
- FLNB (filamin B): implicated, IAGP
- SLC26A2 (solute carrier family 26 member 2): implicated, IAGP
